PMC7867063 F2
Homo sapiens, Enrichr library PFOCR Pathways 2023

Study: PMC7867063
Set type: genes read from a pathway figure of a published paper
Resource: https://pfocr.wikipathways.org/

Genes (10):
TALDO1, ME1, TKT, GCLC, PPAT, MTHFD2, GCLM, G6PD, G6PDX, PGD
